Disease: Strongyloidiasis
Species: Homo sapiens
Database: DisGeNET, all sources
UMLS: C0038463
Class: Disease or Syndrome

Score below 0.1, mostly text-mined (6):
- HLA-DRB1 (major histocompatibility complex, class II, DR beta 1)
- IGHG3 (immunoglobulin heavy constant gamma 3 (G3m marker))
- LSAMP (limbic system associated membrane protein)
- POLA1 (DNA polymerase alpha 1, catalytic subunit)
- TGFB1 (transforming growth factor beta 1)
- LAMP3 (lysosome associated membrane protein 3)
